microRNA set: GO0016064 immunoglobulin mediated immune response
Species: Homo sapiens
Database: miEAA, miRWalk GO mature

microRNAs (16):
hsa-let-7i, hsa-let-7i-5p, hsa-miR-1-3p, hsa-miR-100-5p, hsa-miR-146a-5p, hsa-miR-155-5p, hsa-miR-203a-3p, hsa-miR-21-5p, hsa-miR-26b-5p, hsa-miR-335-5p, hsa-miR-33a-5p, hsa-miR-340-5p, hsa-miR-375-3p, hsa-miR-484, hsa-miR-615-3p, hsa-miR-93-3p
